Organism: Homo sapiens
Source: DSigDB
Evidence: PubChem bioassay activity

Targets (1):
- GSTO1 (glutathione S-transferase omega 1)

Compound: Etomoxirum [Latin]
